microRNA set: behavioral response to pain (GO:0048266)
Species: Rattus norvegicus
Database: miEAA, GO Annotations indirect mature

microRNAs (3):
- rno-miR-214-3p
- rno-miR-494-3p
- rno-miR-223-3p
